Transcription factor: ZNF214 (zinc finger protein 214)
Species: Homo sapiens
Database: ChEA3 tissue library, prostate
Content: genes co-expressed with the factor in samples of this tissue

Co-expressed genes (300):
CTAGE7P, SEC14L1P1, FREY1, EIF4A2P2, NODAL, TMX2P1, IGKV1OR10-1, SFTPA1, SNX18P25, LINC00328-2P, RP11-326C3.16, RP11-348H3.4, UCP3, OR7E128P, RP11-504G3.4, BANF1P2, MTCO3P42, C10orf95, AC104297.1, RP11-91P24.3, OR52W1, RP11-697H9.5, GLRX3P2, RP11-1021O19.2, SNX18P1Y,
OR14K1, RP11-727F15.14, RP11-666A1.4, RP11-549L6.2, OR10V2P, PIGCP1, CYCSP34, EIF4A1P8, SDE2, OR11L1, RP11-241I20.1, NUTF2P5, RPL23AP22, RP11-119F7.3, OR51I1, RP1-102G20.2, FSHB, XXBAC-B562F10.11, OR7E117P, MRPL35P2, CYCSP28, RP11-241F15.1, RP11-309P22.1, YY1P1, OR52J1P,
FXYD6P2, SNRPGP5, RP11-959F10.5, DDX10P1, RP4-635A23.4, RP11-293B7.1, TPT1P10, OR52M1, RP11-959F10.4, RP11-809N8.6, RP11-167N4.4, RP4-635A23.3, RP11-526K21.2, PPP1R1AP1, RP11-432I13.6, FMO7P, RP11-707G14.8, GVINP2, RP11-317F20.2, OR14I1, RP11-882I15.1, ART1, AP000857.2, OR2T35, MEIG1,
RP11-170L9.1, OR2W5, OR52I2, H3P36, AC090625.1, CHRNA10, CROCCP5, OR5P2, SNX18P10, SAR1AP3, MTCO2P23, CACYBPP1, PPIAP30, TOMM22P5, SLC25A18P1, HMGB4, CTD-2384B9.1, DUSP8P1, RP11-208P4.1, RP11-293G6__B.8, RP11-20E23.1, RP4-640E24.1, APOBEC4, RPL36AP55, HMGN1P30,
AC092106.2, RAG1, HARBI1, RP11-438N5.4, AC026185.1, KRTAP5-1, HNRNPA3P9, SLC22A6, SDHCP2, MTCO3P39, RP11-330C7.4, RP11-399K21.5, RP11-19N8.3, RP11-397P13.7, CTB-1144G6.5, RP11-411B6.6, VPS26AP1, NEBL, OR5G1P, SNRPCP14, KRT8P51, MTATP8P1, PPIAP32, NDUFA8P1, RP4-562D20.2,
RPL12P31, C10orf88, C11orf40, ALDH7A1P4, OR52J3, LRRC18, COX6CP15, CCND2P1, RP11-244H18.4, YPEL5P2, RAB42P1, AMD1P1, AL022345.11, RP11-51E20.1, CALCP, MTND1P34, SLC22A24, RP11-214N16.2, RP11-146F11.2, RP11-377K22.2, AP001258.5, AC079781.7, RPS3AP40, AC018463.4, RP11-467I20.5,
LDHAL6FP, RP11-179H18.8, OR10V3P, AC009237.10, RP11-263C24.3, OR10A5, ATP6V1G1P4, RP11-34E5.4, OR52A5, RP11-142C4.4, NMNAT1P2, ZP1, OR5P1P, HSPD1P14, RNFT1P2, RP3-452M16.1, FANCF, RP11-691F15.1, HNRNPA3P1, RP11-349G13.1, MROH9, OR2T29, RPL39P26, MTND3P22, OR2G6,
AP006294.2, MTND5P20, OSTCP5, RP11-640M9.4, MTCO1P48, SPRTN, ARL6IP1P3, OR51H2P, OR51R1P, OR5G5P, RP11-296P7.4, OR51B4, PTGES3P4, OR51C4P, AC024067.1, RPL22P11, RP11-809N8.5, RP11-50B3.1, MRPS10P1, RP11-807H22.5, OR7E33P, RP11-490D19.8, TSHB, HMGN2P32, OR51G1,
RP11-570G20.1, FMO6P, KCNA4, STOX1, OR52K2, OR2T5, THNSL1, SNRPGP19, MTND6P14, DCLRE1A, ZNF101P1, SFR1P1, RP11-301M17.2, CFL1P2, OR2AT2P, RP5-884C9.3, RP11-611O2.2, BANF1P3, HSD3BP1, OR51T1, KRT8P49, RP11-448N3.1, RP11-452K12.6, RP11-457D20.2, RP11-472I20.6,
RP11-613F22.7, RPS12P18, C11orf16, OR5B21, GSTO3P, RP11-347H15.5, RP11-560B16.5, OR51H1, AP001187.11, RP11-137L10.5, RP11-160H12.3, TRMT112P6, RP11-420K10.1, RP11-338O1.3, RP11-671E7.1, RP11-258C19.4, FAM204BP, GS1-124K5.7, OR51B8P, SUMO1P3, PPIAP23, RP11-248J23.7, GPAM, BNIP3P33, OR4G11P,
HNRNPFP1, OR2AS1P, RP11-510N19.2, EIF4A1P11, KLHL12, EDEM3, SNX18P13, SF3A3P1, RPL5P30, RP11-345K20.2, AP000438.4, PANK1, CTD-2381F24.1, RP11-310E22.6, RP11-295P9.2, CDC73, METTL15P3, RP5-1092L12.2, RPS15AP11, RP11-255B23.1, AKR1B1P1, OR52I1, SDCBPP1, PHB1P9, RP11-585F1.8,
RP11-541M12.3, PRELID1P3, RBMXL2, GNG3, RP11-144G6.13, AC016292.3, HMGB1P7, LIPN, SERBP1P5, DPCD, RP11-467I20.4, HMGN2P13, RPS7P9, OR7E15P, CFAP43, ANKRD30BP3, RP11-345I18.1, RP11-421K23.1, RPS24P14, RP11-351O1.3, RP11-557J10.3, ZNF511-PRAP1, OR2G3, CTD-2218G20.1, RP11-235D19.4
